# agammaglobulinemia 1

Organism: Danio rerio
Source: Alliance of Genome Resources disease annotations
Evidence codes: IEA electronic annotation

An agammaglobulinemia that has material basis in homozygous or compound heterozygous mutation in the mu heavy-chain gene (IGHM) on chromosome 14q32.

Associated genes (2):
- ighd (immunoglobulin heavy constant delta): implicated via orthology, IEA based on IGHM (Hsa)
- ighm (immunoglobulin heavy constant mu): implicated via orthology, IEA based on IGHM (Hsa)

Identifier: DOID:0081136
Synonyms: Agammaglobulinemia 1, Autosomal Recessive; AGM1; autosomal recessive agammaglobulinemia due to IGHM defect
Parent terms: is a autosomal recessive disease; is a agammaglobulinemia
